STXBP3 (Homo sapiens): relations recorded in MSigDB transcription factor motif sets

STXBP3 has its expression controlled by E4F1; FOXO4; VSX1.